Organism: Candida tropicalis MYA-3404
Source: Gene Ontology annotations
Aspect: biological process
Evidence codes: IEA electronic annotation

Genes annotated directly: acts upstream of or within, IEA (184):
ZCF27, PUT3, CTRG_04592, WOR2, CWT1, CPH2, NDT80, CTRG_05980, ZCF19, CTRG_02882, CAP1, CTRG_02872, CTRG_01279, CTRG_04752, SUC1, WAR1, ZCF1, ZCF29, FGR27, SRR1, SAS2, WOR1, ZCF8, SNF2, AAF1,
ZCF17, CTF1, SFL1, ZCF25, GZF3, MET4, GRF10, MSB1, ZNC1, CTRG_04782, UGA33, SSN8, ZCF30, YOX1, EFH1, MRR1, LYS143, CTRG_00767, ARG83, HAP31, LYS144, DAL81, FCR1, ARO80, STB5,
AGE2, CTRG_04588, FHL1, ZCF32, CTA7, SLN1, CTRG_02152, AHR1, SWI1, ZCF31, YAF9, TAC1, PPR1, ZCF26, HAL9, ZCF11, CTRG_00904, UME6, CTRG_00538, CTRG_00586, ZCF15, TEA1, ASG1, SWI4, CTRG_00410,
ZCF16, SFU1, LEU3, HST1, HAP43, HAP42, CUP2, HAC1, EAF7, CTRG_02271, NOT5, TAF14, TEC1, UPC2, ZCF39, CTRG_00389, SFL2, UME7, ARG81, ZCF9, SKN7, FKH2, UGA3, ZCF20, ZCF14,
CTA4, CTRG_04130, ZCF21, GCN4, CUP9, CTRG_03475, ELA1, CTRG_03210, MET28, GAL4, CTRG_02369, LYS14, RFX2, CPH1, RCA1, CTRG_02866, CTRG_01442, CTRG_05983, LYS142, ESA1, CHK1, CTRG_04539, BCR1, CTRG_04538, SEF1,
MBP1, SUA71, BUR2, CTRG_02929, GLN3, BRF1, SEF2, ASH1, MAC1, CTRG_06067, SSK1, MRR2, CTRG_04822, SUT1, RFX1, CTRG_03961, SWI6, REP1, CTRG_02712, SKO1, MTLA1, HCM1, GAT1, HAP2, CTRG_01522,
CTRG_01401, ZCF22, RGT1, NOT3, ZCF38, UGA32, ADAEC, ZCF4, RTG3, CZF1, CTRG_01241, BRG1, CTRG_01992, ECM22, ZCF5, ZCF13, FCR3, CTA8, ZCF3, HAP5, ZCF10, CTRG_04300, CTRG_05302, SET2, CTRG_01959,
CRZ1, SAS3, SOH1, CAP4, CTRG_05934, HIR1, NIK1, SUA72, ZCF23

Further genes annotated to more specific terms (93):
- ACE2
- ADA2
- AFT2 (Aft2p)
- BAS1
- CAS5 (Cas5p)
- CBK1 (serine/threonine protein kinase)
- CDC5 (polo kinase)
- CDC68 (chromatin-remodeling protein)
- CRZ2 (Crz2p)
- CSR1 (Csr1p)
- CTA26 (Cta26p)
- CTRG_00572 (protoplast secreted protein 2 precursor)
- CTRG_00584 (protoplast secreted protein 2 precursor)
- CTRG_00589 (protoplast secreted protein 2 precursor)
- CTRG_01933 (uncharacterized protein)
- CTRG_01953 (uncharacterized protein)
- CTRG_02245
- CTRG_03022 (uncharacterized protein)
- CTRG_03543 (Elongator subunit)
- CTRG_03606 (uncharacterized protein)
- CTRG_04509 (uncharacterized protein)
- CTRG_05299 (uncharacterized protein)
- CTRG_05552
- CTRG_05638 (uncharacterized protein)
- FLO8 (Flo8p)
- GCN5 (histone acetyltransferase)
- GCR3 (Gcr3p)
- GLE1 (nucleoporin)
- GPX3 (Gpx3p)
- HAP3 (Hap3p)
- HDA1 (histone deacetylase)
- HMO1 (Hmo1p)
- HMS1 (Hms1p)
- HST7 (mitogen-activated protein kinase kinase)
- INO2 (Ino2p)
- MAF1 (RNA polymerase III-inhibiting protein)
- MCM1
- MED1 (Med1p)
- MED10 (mediator complex subunit)
- MED11 (Med11p)
- MED15 (Med15p)
- MED17 (Med17p)
- MED18 (Med18p)
- MED20 (Med20p)
- MED22 (Med22p)
- MED4 (Med4p)
- MED5 (Med5p)
- MED7 (mediator complex subunit)
- MED8 (Med8p)
- MED9 (Med9p)
- MIG1
- MNL1 (Mnl1p)
- MSS11 (Mss11p)
- NCB2
- NGS1 (Ngs1p)
- NRG1 (Nrg1p)
- OPI1 (transcriptional regulator)
- PDC2 (Pdc2p)
- PEX14 (Pex14p)
- PHO4
- PST1 (Pst1p)
- PST2 (Pst2p)
- RBF1 (Rbf1p)
- RFG1 (HMG domain-containing transcriptional repressor)
- RIM101 (alkaline-responsive transcriptional regulator)
- RLM1 (Rlm1p)
- ROB1
- RPD3 (Rpd3p)
- RPN4
- RTG1 (Rtg1p)
- SET1 (histone methyltransferase)
- SFP1
- SIN3 (transcriptional regulator)
- SNF5 (Snf5p)
- SPT5
- SPT6 (chromatin-remodeling histone chaperone)
- SRB8 (Srb8p)
- SRB9 (Srb9p)
- SSN3 (cyclin-dependent serine/threonine protein kinase)
- STP1 (Stp1p)
- STP2 (Stp2p)
- TBF1 (Tbf1p)
- TCC1 (Tcc1p)
- TFG1
- TOR1 (phosphatidylinositol kinase-related protein kinase)
- TRY3 (Try3p)
- TRY4 (Try4p)
- TRY5 (Try5p)
- TRY6 (Try6p)
- TYE7
- YBP1 (Ybp1p)
- YCP4 (flavodoxin-like fold family protein)
- ZCF24 (Zcf24p)

GO term: regulation of DNA-templated transcription
Any process that modulates the frequency, rate or extent of cellular DNA-templated transcription.
Identifier: GO:0006355
Synonyms: regulation of cellular transcription, DNA-dependent; regulation of transcription, DNA-dependent; regulation of transcription, DNA-templated
Parent terms: is a regulation of gene expression; is a regulation of RNA biosynthetic process
Regulates: regulates DNA-templated transcription
Child terms with annotated genes: regulation of transcription by galactose (4); regulation of transcription by RNA polymerase II (152); regulation of transcription by RNA polymerase III (1); regulation of mating-type specific transcription, DNA-templated (1); regulation of DNA-templated transcription elongation (5); negative regulation of DNA-templated transcription (32); positive regulation of DNA-templated transcription (75); carbon catabolite regulation of transcription (8); regulation of transcription by glucose (2)
